TAP binding
Mus musculus, miEAA, miRPathDB GO Molecular function mature

microRNAs (14):
- mmu-miR-328-3p
- mmu-miR-3058-5p
- mmu-miR-486b-5p
- mmu-miR-291b-5p
- mmu-miR-331-3p
- mmu-miR-335-5p
- mmu-miR-1968-5p
- mmu-miR-3074-1-3p
- mmu-miR-181c-5p
- mmu-miR-409-3p
- mmu-miR-181d-5p
- mmu-miR-673-3p
- mmu-miR-486a-5p
- mmu-miR-291a-5p
